Gene list: ZIM3 human tf ARCHS4 coexpression
Species: Homo sapiens
Database: Enrichr library ARCHS4 TFs Coexp
Set type: genes whose expression correlates most with the named gene across public RNA-seq samples
Resource: http://amp.pharm.mssm.edu/archs4

Genes (299):
ARGFX, RFPL4AL1, DNAJC15, EIF1B, RP11-402P6.15, AC009060.1, AURKC, C9orf85, PDCL3, EOLA2, GFOD1, SLC60A2, AC017081.1, AC008810.1, CA5A, ZNF394, GDF9, MFAP1, FMR1NB, RP11-257K9.8, RPF1, CDH12P4, SLC36A2, CTB-25J19.1, TRIM60,
TOPAZ1, GTF2A2, P2RX5-TAX1BP3, MEIKIN, NOC2LP2, LYPD4, ABCF2, MED6, BZW1P2, KHDC3L, DUXB, CDH12P3, PTGR3, NUBPL, ZNF713, STAG3L2, TAS1R1, AP4M1, BECN2, MAGEA2, MRLN, ZNF333, GINS3, PRAMEF14, GPATCH3,
EIF1AD, UBE2C, KLF17, SSX2, ULK2, METTL21A, RP11-88I21.1, ZNF728, SSX6P, TCF24, TBPL1, AL136097.1, PRAMEF1, FOXR1, KHDC1, AL135745.1, ENO1P1, C12orf43, DPRX, SDCBPP2, C2orf92, CCDC178, TRIM61, PABPN1L, CFAP58,
NME6, MTND4P35, RHOXF2B, HNRNPCL3, RP11-58E21.1, AF111168.1, ZNF705D, CPEB1, YRDC, NPFFR1, AC004386.4, PKD1L3, DBR1, TAFA3, AL133335.1, CTD-2521M24.4, EID3, TRIM51BP, HDGFL1, TOR1B, HYLS1, ZNF723, AC136612.1, MBD3L3, HHLA2,
TPRX1, PDE4C, NUFIP1, RPSAP3, TRIM53AP, FKBP6, RFPL4B, ZNHIT3, TEX19, ZBTB8A, NANOGNB, PRAMEF18, GEMIN6, CCNE1, ZNF705G, SIAH1, ZNF679, LEUTX, FAM221A, RP11-80H18.3, HNRNPCL1, RP3-454G6.2, KHDC1L, ZNF534, ACTL8,
ZSCAN5C, PDCD6IPP2, OVOL2, KHDC1P1, AC109486.1, MSRA, AC110926.4, RP11-265D19.6, SERTAD1, DCP1A, ZNF736P9Y, ORC6, ACOT11, AC017081.3, ZNF735, MT-ND1, ISY1, BTN1A1, ZNF716, CCDC27, S1PR2, GTF2F2, IL17B, RP11-1137G4.4, RP11-432M8.17,
NRBF2, AC073333.1, AC005682.6, CXorf49, HNRNPCL2, ZNF581, C2CD3, RP11-561N12.2, RP11-554D14.4, RP5-928E24.4, ATF4P3, RFPL4A, ZNF969P, ACTG1P9, PRAMEF17, LARP1B, ATP5PBP7, AC009022.1, TPRX2, RP11-347H15.5, CCNB1, AC104981.1, YY1, AC005251.3, NOL9,
RRM2, WDR45, PRR23C, FAM162B, DUSP18, RP11-1217F2.22, PRAMEF11, PCDHB1, SNAPC2, SSX2B, NOC2LP1, SOX15, VN2R19P, MKRN4P, HCAR1, SLC35E4, BRDT, CXorf49B, DPPA5, HNRNPCL4, PRAMEF20, RP11-341D18.2, ALG1L15P, ZNF280A, DPPA3,
AMD1, NGDN, SSX4, RP11-24B13.2, PRSS58, CCNA1, ZSCAN5B, OOSP2, MAJIN, DLEU7, RBMY1A1, EFCAB11, POLR1G, FAAP24, CRPPA, AC006509.7, TEX13D, TSLIG3C, LIAS, DPPA2, PRAMEF26, FRAT2, ABCA17P, NAA11, SAP18,
AC078899.3, SLC6A5, B3GNT7, PRAMEF12, MBD3L2, TMEM92, MAP3K15, SERTAD3, CMC2, DIS3L, DPPA3P2, PRR19, RHOXF2, RP11-974F13, RNF113A, RP11-20I20.1, PRAMEF5, PRAMEF25, AC026248.1, GATA6, ZSCAN5A, PHAX, PRAMEF8, PRAMEF6, AC004813.1,
TIMM8A, RNF125, ATP1B3P1, PRAMEF27, C1DP2, RP11-46A10.6, ZNF296, RP11-154D6.2, MORN3, TSPYL6, PRAMEF9, PRAMEF15, RP11-409C19.2, SNAI1P1, PRAMEF4, GIP, SPMAP2, ABCC6P1, MFSD2A, ARL4D, RSPH10B, BIK, SENP5, MAGEA12, UQCC4,
PSMD10P1, ZNF597, SNUPN, RP11-252O18.3, SSX4B, FAM151A, CDH12P1, C2orf81, SNRNP35, ZNF479, MAGEB3, PRAMEF19, DMRTB1, TSSC2, SPMIP9, PRAMEF22, MTCO1P42, TRIM75, RP11-402P6.12, ZSCAN4, NAALADL2, FBXO5, BTBD7P1, AC016142.1
